# Carvedilol Action Pathway

Organism: Homo sapiens
Source: SMPDB, Enrichment Map gene sets

Genes (48):
ABCC8 ABCC9 ADRA1A ADRB1 ALG10B ATP1A1 ATP1A2 ATP1A3 ATP1A4 ATP1B1 ATP1B2 ATP1B3 ATP1B4 ATP2A2 CACNA1C CACNA1G CACNA1H CACNA2D2 CACNB1 CHRM2 DLG1 FXYD2 HCN4 KCNA5 KCND3
KCNE1 KCNE2 KCNH2 KCNIP2 KCNJ11 KCNJ2 KCNJ3 KCNJ4 KCNJ5 KCNJ8 KCNK1 KCNQ1 PLN PRKACA PRKAR1A RYR2 SCN5A SLC8A1 SNTA1 SNTB1 SNTB2 TPM1 TPM2

Identifier: SMP0000367
